Organism: Mus musculus
Source: Gene Ontology annotations
Aspect: biological process
Further genes annotated only to more specific terms: 319
Evidence codes: IDA direct assay; IEA electronic annotation; IGI genetic interaction; IMP mutant phenotype

Genes annotated directly (62):
- Afdn (afadin, adherens junction formation factor): acts upstream of or within, IGI with Emx1 PMID:25100583
- Afp (alpha fetoprotein): acts upstream of or within, IMP PMID:36301669
- Ap3b1 (adaptor-related protein complex 3, beta 1 subunit): acts upstream of or within, IMP PMID:23748140
- Arsg (arylsulfatase G): acts upstream of or within, IMP PMID:26975023
- Asxl1 (ASXL transcriptional regulator 1): acts upstream of or within, IMP PMID:19861679
- Atxn2 (ataxin 2): acts upstream of or within, IMP PMID:10973246
- Bak1 (BCL2-antagonist/killer 1): acts upstream of or within, IGI with Bax (occurs in brain ventricular layer) PMID:11163212
- Bax (BCL2-associated X protein): acts upstream of or within, IMP (occurs in taste bud) PMID:10931486; IGI with Bak1 (occurs in brain ventricular layer) PMID:11163212
- Bbs4 (Bardet-Biedl syndrome 4): acts upstream of or within, IMP PMID:33426789
- Bcr (BCR activator of RhoGEF and GTPase): acts upstream of or within, IMP PMID:7889565
- Bloc1s6 (biogenesis of lysosomal organelles complex-1, subunit 6, pallidin): acts upstream of or within, IMP PMID:12485443
- Blvra (biliverdin reductase A): acts upstream of or within, IMP (occurs in erythrocyte) PMID:29195835
- Blvrb (biliverdin reductase B): acts upstream of or within, IMP (occurs in platelet) PMID:33359909
- Card11 (caspase recruitment domain family, member 11): acts upstream of or within, IMP PMID:12818158
- Carmil2 (capping protein regulator and myosin 1 linker 2): acts upstream of or within, IMP PMID:23793062
- Ccdc134 (coiled-coil domain containing 134): acts upstream of or within, IMP (occurs in Purkinje cell) PMID:34382738
- Ccr4 (C-C motif chemokine receptor 4): acts upstream of or within, IMP PMID:24069263
- Ccr7 (C-C motif chemokine receptor 7): acts upstream of or within, IMP PMID:24069263
- Cdh2 (cadherin 2): acts upstream of or within, IGI with Emx1 PMID:25100583
- Cfap70 (cilia and flagella associated protein 70): acts upstream of or within, IMP PMID:37352829
- Clpsl2 (colipase-like 2): acts upstream of or within, IMP (occurs in sperm) PMID:29323738
- Col6a1 (collagen, type VI, alpha 1): acts upstream of or within, IMP PMID:28043812
- Cyld (CYLD lysine 63 deubiquitinase): acts upstream of or within, IMP PMID:16501569
- Emx1 (empty spiracles homeobox 1): acts upstream of or within, IGI with Afdn PMID:25100583; IGI with Cdh2 PMID:25100583
- Epg5 (ectopic P-granules 5 autophagy tethering factor): acts upstream of or within, IMP PMID:31628468
- Fance (Fanconi anemia, complementation group E): acts upstream of or within, IMP PMID:35671285
- Fosl2 (fos-like antigen 2): acts upstream of or within, IMP PMID:19620306
- Gata3 (GATA binding protein 3): acts upstream of or within, IMP PMID:19934022
- Gba1 (glucosylceramidase beta 1): acts upstream of or within, IMP PMID:17954912
- Gcnt4 (glucosaminyl (N-acetyl) transferase 4, core 2 (beta-1,6-N-acetylglucosaminyltransferase)): acts upstream of or within, IMP PMID:19349303
- Gusb (glucuronidase, beta): acts upstream of or within, IMP (occurs in growth plate cartilage chondrocyte) PMID:19375967; IMP (occurs in osteoclast) PMID:27692945; IMP PMID:31974587; IMP PMID:36355797
- Il7r (interleukin 7 receptor): acts upstream of or within, IGI with Vpreb1a (occurs in spleen) PMID:15909309; IGI with Vpreb1b (occurs in spleen) PMID:15909309; IMP (occurs in spleen) PMID:9215624; IMP (occurs in thymus) PMID:9215624; 1 more
- Lat (linker for activation of T cells): acts upstream of or within, IMP PMID:23793062
- Lipa (lipase A, lysosomal acid type): acts upstream of or within, IMP PMID:33159889
- Map7 (microtubule-associated protein 7): acts upstream of or within, IMP PMID:10837026
- Mir150 (microRNA 150): acts upstream of or within, IMP PMID:17923094
- Mpl (Mpl proto-oncogene, thrombopoietin receptor): acts upstream of or within, IMP PMID:20643340
- Muc19 (mucin 19): acts upstream of or within, IMP PMID:32899224
- Myb (Myb proto-oncogene, transcription factor): acts upstream of or within, IMP PMID:17927961
- Nppb (natriuretic peptide type B): involved in, IDA PMID:33245046
- Odad3 (outer dynein arm docking complex subunit 3): acts upstream of or within, IMP PMID:38920681
- Pianp (PILR alpha associated neural protein): acts upstream of or within, IMP PMID:31511635
- Pik3cd (phosphatidylinositol-4,5-bisphosphate 3-kinase catalytic subunit delta): acts upstream of or within, IMP PMID:24009720
- Poc1b (POC1 centriolar protein B): acts upstream of or within, IMP PMID:30298696; IMP PMID:37070736
- Polb (polymerase (DNA directed), beta): acts upstream of or within, IMP PMID:24388753
- Prdx2 (peroxiredoxin 2): acts upstream of or within, IMP (occurs in thymus) PMID:15259009
- Rac1 (Rac family small GTPase 1): involved in, IEA
- Rac2 (Rac family small GTPase 2): involved in, IEA
- Rac3 (Rac family small GTPase 3): involved in, IEA
- Rassf2 (Ras association (RalGDS/AF-6) domain family member 2): acts upstream of or within, IMP PMID:22227519
- Rrn3 (RRN3 RNA polymerase I transcription factor homolog (yeast)): acts upstream of or within, IMP (occurs in embryo) PMID:15989966
- Sart3 (squamous cell carcinoma antigen recognized by T cells 3): acts upstream of or within, IMP PMID:21447833
- Sco1 (SCO1 cytochrome c oxidase assembly protein): acts upstream of or within, IMP PMID:36301669
- Tcirg1 (T cell, immune regulator 1, ATPase, H+ transporting, lysosomal V0 protein A3): acts upstream of or within, IMP PMID:22087326; IMP PMID:22351931
- Tet2 (tet methylcytosine dioxygenase 2): acts upstream of or within, IMP PMID:21803851
- Vpreb1a (V-set pre-B cell surrogate light chain 1A): acts upstream of or within, IGI with Il7r (occurs in spleen) PMID:15909309; IGI with Vpreb1b (occurs in spleen) PMID:15909309 | involved in, IEA
- Vpreb1b (V-set pre-B cell surrogate light chain 1B): acts upstream of or within, IGI with Il7r (occurs in spleen) PMID:15909309; IGI with Vpreb1a (occurs in spleen) PMID:15909309 | involved in, IEA
- Vps54 (VPS54 GARP complex subunit): involved in, IMP PMID:24141020
- Wdr48 (WD repeat domain 48): acts upstream of or within, IMP PMID:24001775
- Zbtb18 (zinc finger and BTB domain containing 18): acts upstream of or within, IMP PMID:19409883
- Zfpm1 (zinc finger protein, multitype 1): acts upstream of or within, IMP PMID:20643340
- Zfx (zinc finger protein X-linked): acts upstream of or within, IMP PMID:9187153

GO term: homeostasis of number of cells
Any biological process involved in the maintenance of the steady-state number of cells within a population of cells.
Identifier: GO:0048872
Synonyms: cell population homeostasis; homeostasis of cell number
Parent terms: is a multicellular organismal-level homeostasis
Child terms with annotated genes: leukocyte homeostasis (111); myeloid cell homeostasis (176); hepatocyte homeostasis (2); epidermal stem cell homeostasis (2); intestinal stem cell homeostasis (6); homeostasis of number of cells within a tissue (54); host-mediated modulation of intestinal microbiota composition (11); hematopoietic stem cell homeostasis (31)
